regulation of metallopeptidase activity
Bos taurus, Gene Ontology annotations

Any process that modulates the frequency, rate or extent of metallopeptidase activity.

Identifier: GO:1905048
Parent terms: is a regulation of peptidase activity
Aspect: biological process
Evidence codes: ISS sequence or structural similarity

Genes annotated directly (1):
- SVBP (small vasohibin binding protein): involved in, ISS
